# PMC10364608-DataSheet 3.xlsx-Both up-T2 And T3 Up-Regulated Genes

Organism: Homo sapiens
Source: Enrichr library Rummagene signatures
Set type: gene sets mined from supplementary tables of open-access papers
Resource: https://rummagene.com/

Labelled up (32):
AADAC, ALDH3B1, ARG1, B4GALT3, BCL6, BHLHE41, CEMIP2, CYP1A1, DMTN, EMP1, ENDOU, FHDC1, GFI1B, GUCY2F, GYPC, KLF13, KLHL24, LGR4, LMX1B, LPO, MAPT, NFIC, PLXDC1, SCARA3, SLC25A18,
SUSD3, TFR2, TGM6, TSPO, TUBB3, WFDC8, YBX1

Study: PMC10364608
